# miR-33-5p

Organism: Homo sapiens
Source: TargetScan Human 7.2
Method: predicted from conserved seed matches in 3' UTRs; 8mer sites are usually the strongest, then 7mer-m8 and 7mer-A1

Predicted targets whose best site is 3comp (1):
ANO4

Predicted targets whose best site is 7mer-a1 (260):
ABCB5 ABR AC012215.1 ADD1 ADD3 ADGRB3 ADO AHCYL1 ALKBH1 ALPK3 ALX4 ANO8 AP5M1 ARK2C ASXL2 BCL11B BEND6 BLOC1S5 BRWD3 BTBD3 C2orf69 CACNA1D CACNA1E CADM2 CALN1
CAMK2N1 CAPZB CCDC85A CDH6 CDK16 CELF2 CEND1 CLGN CNOT2 COLCA1 CPEB2 CPEB4 CREBBP CREBRF CRK CS CTTNBP2 CYB5R4 DAB2IP DACH1 DCP1A DCUN1D1 DCUN1D5 DDX3X DDX46
DENND5B DESI1 DGKH DKK1 DLGAP2 DNAJB5 DNAJC15 DUSP6 EBAG9 EIF2S2 ENSG00000258465 EPC2 EPHA4 ERBIN ESRRG EVI5 FAM120A FGF12 FHIP1A FOXP1 FRS2 FST FTO FYN GABRB2
GBX2 GHR GPR135 GPR37 GRID2 GRIN3A GRM8 HCN1 HMGN1 HNRNPA3 HOXC13 HOXD10 HS3ST4 HSPA8 HUNK IMPA2 ISOC2 KAT6B KCNJ1 KCTD1 KHDC4 KLHL15 KMT2D KMT2E LAMC1
LARP4B LHX6 LIN28A LINC01124 LINC03042 LINGO1 LRATD1 LRRC4 LRRC4C MACROD2 MAPK6 MBOAT2 MCFD2 MDM4 MEIS1 MINAR1 MRPL49 MSRB3 MT1A MTDH MTHFD2 MYT1L NAALADL2 NAP1L4 NAV3
NCKAP1 NCOA1 NCOA2 NCOA3 NCOA7 NDNF NEUROG2 NFYB NHLH2 NLGN1 NRIP1 NRXN1 NSF NUTF2 ONECUT3 OXSR1 PANK3 PAPOLA PAQR3 PCDH10 PCDH7 PCDHA1 PCDHA10 PCDHA11 PCDHA12
PCDHA13 PCDHA2 PCDHA3 PCDHA4 PCDHA5 PCDHA6 PCDHA7 PCDHA8 PCDHA9 PCDHAC1 PCDHAC2 PDE4D PDE8A PDIK1L PDPK1 PDZD8 PIAS4 PIK3R3 PIP4K2C PJA2 PLD5 PLN PPP1R9A PPP6C PTBP3
QKI RAB30 RBPMS2 RECK REEP1 RFX7 RGMA RGS17 RIC1 RIMS2 RND2 RNF115 RNF19B ROBO2 ROCK1 RORA RORB RPGRIP1L SALL1 SAMD8 SCIN SEL1L3 SEMA3A SEPTIN7 SGIP1
SH2B3 SH3KBP1 SHISA5 SIM2 SLC24A4 SLC30A4 SMAD7 SMARCA5 SNAI2 SNTB2 SOCS5 SREBF1 ST8SIA3 STRBP STRN STYX SUV39H1 SYDE2 SYT14 TARDBP TBC1D12 TBCEL TBX15 TERF2 TES
TFCP2L1 TMED5 TMEM200B TMEM260 TMEM59 TMEM65 TNRC6C TNS4 TRAF3 TRAM2 TRIM6 TRPC4 TSC22D2 TTBK2 TTLL7 TULP4 TWIST1 UBE2B UBN2 UNC5D UNCX UNK VCL WDFY3 WDR47
WNT10B YTHDF3 ZBTB46 ZDHHC3 ZFHX4 ZFP36L1 ZFPM2 ZNF385B ZNF496 ZSWIM6

Predicted targets whose best site is 7mer-m8 (154):
ABCB11, ABI2, ADAMTS3, AL354993.1, ANK3, ARK2N, ATP1B1, ATP8A1, ATXN7L1, AXL, BACH2, BMP3, BRD10, BTBD2, CAMK2G, CAMK4, CASC3, CCDC144A, CCNY, CCNYL1, CDC42BPA, CDK8, CHD1, CHN2, CLPX,
CNNM1, CNTN4, CPEB3, CRACDL, CREBZF, CSNK1D, CTBP2, CTDSPL2, DDX5, EEF1A1, EHD4, EIF5A2, ENSG00000260007, ERC1, ESCO1, FAM81A, FBXO34, GABRA4, GALNT10, GDI2, GDNF, GIGYF1, GPR88, GRIK2, HADHB,
HAS2, HIPK1, HMGCR, HMX3, HYCC2, IQSEC2, ITGBL1, KCNC3, KCND3, KCNJ13, KCTD16, KIAA0087, KIAA1549L, KIF1B, KPNA3, KPNA4, MAP3K3, MAP4K4, MDGA2, MEIS2, METTL9, MLLT3, MLXIP, MMP16, MORF4L1,
MRS2, MTF1, MYPN, NDUFB9, NFIA, NFIX, NOVA1, NPAT, NPC1, NR4A2, NTN1, PACSIN1, PAPOLG, PCNX1, PDPN, PFN2, PLEKHM3, PNMA2, POFUT2, PPL, PPTC7, PRICKLE2, PSME3, PTGFRN, PURB,
RASA1, RASSF8, RBM33, RCAN1, RERG, RLIM, RMND5A, RNF180, RUNX1T1, S1PR1, SAMD4A, SATB2, SBNO1, SCN10A, SCN1A, SEC24C, SEMA7A, SGCD, SHANK2, SHISA7, SKP1, SLC17A6, SLITRK3, SNRK, SPPL3,
SREK1, SRGAP1, ST18, STAU2, STT3B, SYNCRIP, TANC2, TBC1D15, TCF4, TFDP2, THAP1, TIMM9, TMED7, TOGARAM1, TPM3, TRPM3, TSHZ1, TSHZ2, UBA2, UBR5, USP32, USP46, USP6, VCAN, XBP1,
ZCCHC14, ZNF207, ZNF24, ZNF324

Predicted targets whose best site is 8mer (131):
- ABCA1 (ATP binding cassette subfamily A member 1)
- ABHD13 (abhydrolase domain containing 13)
- ABHD2 (abhydrolase domain containing 2, acylglycerol lipase)
- ADCYAP1 (adenylate cyclase activating polypeptide 1)
- ADGB (androglobin)
- ADRA2A (adrenoceptor alpha 2A)
- AFF3 (ALF transcription elongation factor 3)
- AGMAT (agmatinase (putative))
- AKAP12 (A-kinase anchoring protein 12)
- AKAP2
- ANKAR (ankyrin and armadillo repeat containing)
- ANKRD44 (ankyrin repeat domain 44)
- APPBP2 (amyloid beta precursor protein binding protein 2)
- ARID5B (AT-rich interaction domain 5B)
- ATP8B1 (ATPase phospholipid transporting 8B1)
- BACH1 (BTB domain and CNC homolog 1)
- BAG2 (BAG cochaperone 2)
- CACNA1C (calcium voltage-gated channel subunit alpha1 C)
- CALML4 (calmodulin like 4)
- CD302 (CD302 molecule)
- CDK6 (cyclin dependent kinase 6)
- CDR2L (cerebellar degeneration related protein 2 like)
- CDYL2 (chromodomain Y like 2)
- CERK (ceramide kinase)
- CPSF2 (cleavage and polyadenylation specific factor 2)
- CPT1A (carnitine palmitoyltransferase 1A)
- CROT (carnitine O-octanoyltransferase)
- CRTAM (cytotoxic and regulatory T cell molecule)
- CSMD1 (CUB and Sushi multiple domains 1)
- CSRNP3 (cysteine and serine rich nuclear protein 3)
- DEPTOR (DEP domain containing MTOR interacting protein)
- DPP10 (dipeptidyl peptidase like 10)
- DSC3 (desmocollin 3)
- DST (dystonin)
- EBF1 (EBF transcription factor 1)
- EDNRB (endothelin receptor type B)
- EGFLAM (EGF like, fibronectin type III and laminin G domains)
- EN2 (engrailed homeobox 2)
- ENC1 (ectodermal-neural cortex 1)
- EPHA8 (EPH receptor A8)
- FAM222B (family with sequence similarity 222 member B)
- FGF14 (fibroblast growth factor 14)
- GAS1 (growth arrest specific 1)
- GLCCI1 (glucocorticoid induced 1)
- GPCPD1 (glycerophosphocholine phosphodiesterase 1)
- GSE1 (Gse1 coiled-coil protein)
- HAS3 (hyaluronan synthase 3)
- HECW1 (HECT, C2 and WW domain containing E3 ubiquitin protein ligase 1)
- HIPK2 (homeodomain interacting protein kinase 2)
- HMGA2 (high mobility group AT-hook 2)
- HNRNPA2B1 (heterogeneous nuclear ribonucleoprotein A2/B1)
- IRS2 (insulin receptor substrate 2)
- KCNK1 (potassium two pore domain channel subfamily K member 1)
- KCNK15 (potassium two pore domain channel subfamily K member 15)
- KCNS2 (potassium voltage-gated channel modifier subfamily S member 2)
- KLF7 (KLF transcription factor 7)
- LDHA (lactate dehydrogenase A)
- LDLRAD4 (low density lipoprotein receptor class A domain containing 4)
- LUC7L3 (LUC7 like 3 pre-mRNA splicing factor)
- LY75-CD302 (LY75-CD302 readthrough)
- MAP3K1 (mitogen-activated protein kinase kinase kinase 1)
- MAP3K7 (mitogen-activated protein kinase kinase kinase 7)
- MAPK8 (mitogen-activated protein kinase 8)
- MRPS25 (mitochondrial ribosomal protein S25)
- NAA15 (N-alpha-acetyltransferase 15, NatA auxiliary subunit)
- NAA30 (N-alpha-acetyltransferase 30, NatC catalytic subunit)
- NIPAL4 (NIPA like domain containing 4)
- NOMO1 (NODAL modulator 1)
- NOMO2 (NODAL modulator 2)
- NUFIP2 (nuclear FMR1 interacting protein 2)
- ONECUT2 (one cut homeobox 2)
- PALM2AKAP2 (PALM2 and AKAP2 fusion)
- PCDH18 (protocadherin 18)
- PDE3A (phosphodiesterase 3A)
- PDE3B (phosphodiesterase 3B)
- PDE7A (phosphodiesterase 7A)
- PDGFRA (platelet derived growth factor receptor alpha)
- PHF12 (PHD finger protein 12)
- PIM1 (Pim-1 proto-oncogene, serine/threonine kinase)
- PIM3 (Pim-3 proto-oncogene, serine/threonine kinase)
- PLEKHA3 (pleckstrin homology domain containing A3)
- PLEKHA8 (pleckstrin homology domain containing A8)
- PLPPR4 (phospholipid phosphatase related 4)
- PRKAA1 (protein kinase AMP-activated catalytic subunit alpha 1)
- PSMG1 (proteasome assembly chaperone 1)
- RAB41 (RAB41, member RAS oncogene family)
- RAP2A (RAP2A, member of RAS oncogene family)
- RASEF (RAS and EF-hand domain containing)
- REEP3 (receptor accessory protein 3)
- RFX3 (regulatory factor X3)
- RIMBP2 (RIMS binding protein 2)
- RNF128 (ring finger protein 128)
- SCN8A (sodium voltage-gated channel alpha subunit 8)
- SDC3 (syndecan 3)
- SELENOT (selenoprotein T)
- SESTD1 (SEC14 and spectrin domain containing 1)
- SETD7 (SET domain containing 7, histone lysine methyltransferase)
- SETD9 (SET domain containing 9)
- SIK1 (salt inducible kinase 1)
- SIRT6 (sirtuin 6)
- SKI (SKI proto-oncogene)
- SLC12A5 (solute carrier family 12 member 5)
- SLC16A7 (solute carrier family 16 member 7)
- SLC25A25 (solute carrier family 25 member 25)
- SLC25A51P4 (SLC25A51 pseudogene 4)
- SLC35E1 (solute carrier family 35 member E1)
- SLC6A5 (solute carrier family 6 member 5)
- SLU7 (spliceosome associated SLU7)
- SMG1 (SMG1 nonsense mediated mRNA decay associated PI3K related kinase)
- SNX9 (sorting nexin 9)
- SPAST (spastin)
- SPIN1 (spindlin 1)
- ST3GAL2 (ST3 beta-galactoside alpha-2,3-sialyltransferase 2)
- ST3GAL6 (ST3 beta-galactoside alpha-2,3-sialyltransferase 6)
- STS (steroid sulfatase)
- STXBP5 (syntaxin binding protein 5)
- SYT11 (synaptotagmin 11)
- TENT5C (terminal nucleotidyltransferase 5C)
- TET2 (tet methylcytosine dioxygenase 2)
- TM9SF3 (transmembrane 9 superfamily member 3)
- TMEM86A (transmembrane protein 86A)
- TRPS1 (transcriptional repressor GATA binding 1)
- TSPAN9 (tetraspanin 9)
- TTC28 (tetratricopeptide repeat domain 28)
- UBE2V2 (ubiquitin conjugating enzyme E2 V2)
- UNC79 (unc-79 subunit of NALCN channel complex)
- YWHAH (tyrosine 3-monooxygenase/tryptophan 5-monooxygenase activation protein eta)
- ZC3H12C (zinc finger CCCH-type containing 12C)
- ZMIZ1 (zinc finger MIZ-type containing 1)
- ZNF281 (zinc finger protein 281)
- ZNF804B (zinc finger protein 804B)
